# regulation of chromatin organization

Organism: Bos taurus
Source: Gene Ontology annotations
Aspect: biological process
Evidence codes: IEA electronic annotation

Any process that modulates the frequency, rate or extent of chromatin organization.

Genes annotated directly: involved in, IEA (5):
LSM11 MLLT3 SETD1A SETD5 SSRP1

Further genes annotated to more specific terms (13):
ASB7 CDK1 DNMT3L DYRK1A ELANE ERI2 ERI3 KDM1A KMT2A L3MBTL3 PADI4 TAL1 TPR

Identifier: GO:1902275
Synonyms: regulation of chromatin organisation; regulation of establishment or maintenance of chromatin architecture
Parent terms: is a regulation of cellular component organization
Regulates: regulates chromatin organization
Child terms with annotated genes: regulation of heterochromatin organization (10); negative regulation of chromatin organization (9); positive regulation of chromatin organization (2)
